OXGR1 (Homo sapiens): relations recorded in curated interaction databases

OXGR1 interacts with DDX24 (BioGRID) [PMID 35864588].